Organism: Homo sapiens
Source: Enrichr library lncHUB lncRNA Co-Expression
Set type: genes whose expression correlates most with the named gene across public RNA-seq samples
Resource: https://amp.pharm.mssm.edu/lnchub/

Genes (100):
RASAL3, NEURL2, SH2D7, DEF6, PTPRCAP, CD2, UBXN1, NAT14, PPP2R3B, CD247, C17orf67, PSMB11, CHMP7, SIT1, THEMIS, CD8B2, TRAT1, GRAP2, ARPP21, ACAP1, ARL5C, EPHB6, SLAMF1, CD3D, PVRIG,
NFATC3, CD1B, BCL11B, CD3E, RAG2, ZNF671, MTRFR, GP1BB, PRMT7, FAM163A, ITK, FAM240C, CD1D, E2F2, RAG1, TCF7, CD3G, ZAP70, TLE5, TMIGD2, CBFA2T3, LCK, SH3TC1, FLT3LG, CD1A,
SMPD3, PITHD1, BEND5, OXCT2, TFDP2, UBASH3A, STK11IP, PAX1, ATP6AP1L, ACSF3, CDKN2D, GPSM3, PTCRA, TBC1D10C, DNTT, CD1C, CD1E, PCBP3, CARMIL2, ADA, MZB1, C12orf42, SH2D1A, LTB, USP20,
ZFAND2B, PNMA8B, TMEM131L, PITPNM2, RNASEH2B, TRAF3IP3, LAT, TMEM275, CD7, TZMP1, TBATA, APBB1IP, LEF1, SASH3, FOXN1, CD6, CAMK4, SEPTIN1, GMFG, CD8B, CCR9, OR10R2, ELOVL4, CD8A, CCL25

Gene list: LINC02361
